Organism: Homo sapiens
Source: Harmonizome dataset Pathway Commons Protein-Protein Interactions
Set type: interacting protein
Association: protein-protein associations from low-throughput or high-throughput protein-protein interaction data
Measurement: association by data aggregation

Genes (2):
- CLEC2D (C-type lectin domain family 2 member D)
- PTPN6 (protein tyrosine phosphatase non-receptor type 6)

Gene list: KLRB1
killer cell lectin-like receptor subfamily B, member 1. Natural killer (NK) cells are lymphocytes that mediate cytotoxicity and secrete cytokines after immune stimulation. Several genes of the C-type lectin superfamily, including the rodent NKRP1 family of glycoproteins, are expressed by NK cells and may be involved in the regulation of NK cell function. The KLRB1 protein contains an extracellular domain with several motifs characteristic of C-type lectins, a transmembrane domain, and a cytoplasmic domain. The KLRB1 protein is classified as a type II membrane protein because it has an external C terminus. [provided by RefSeq, Jul 2008] (NCBI Entrez Gene Database, 3820)
Link: http://www.ncbi.nlm.nih.gov/gene/3820
